# Precursor Cell Lymphoblastic Lymphoma

Organism: Homo sapiens
Source: Harmonizome dataset DisGeNET Gene-Disease Associations
Set type: disease
Association: gene-disease associations curated from genetic association studies
Measurement: genetic association by data aggregation from genome-wide association and other genetic association studies

Genes (80):
AGFG1, AIFM2, ALB, ARHGAP24, ASPG, BCL2, BCL6, BCOR, BCR, BECN1, CCDC88C, CCND1, CCR7, CD19, CD274, CD47, CD79A, CD99, CDK2, CDKN2A, CDKN2B, CDT1, CIC, DDR2, EWSR1,
FADD, FAS, FBXW7, FGFR1, FIP1L1, FLI1, GADD45A, IDUA, IL2, IL4, JAK2, KMT2A, KRT7, LAMP1, LEF1, LMO1, LMO2, MCM2, MECOM, MPEG1, MSH2, MTHFR, MYC, NFATC2, NFE2L3,
NOTCH1, PCNA, PDGFRA, PDGFRB, PICALM, PMEL, POMC, PTEN, RAG1, RPS27, RTEL1, RUNX1, SCLY, SLC19A1, SLC5A6, SLC7A5, SMUG1, STIL, TAL1, TCF7, TCL1A, TCL1B, TLX1, TNF, TNFRSF8,
TP53, TTK, VAV1, VIP, ZNF521

Link: https://www.disgenet.org/browser/0/1/0/C0079748
